# congenital disorder of glycosylation type IIb

Organism: Xenopus laevis
Source: Alliance of Genome Resources disease annotations
Evidence codes: IEA electronic annotation

A congenital disorder of glycosylation type II that has material basis in an autosomal recessive mutation of the MOGS gene on chromosome 2p13.1.

Associated genes (1):
- mogs.L (mannosyl-oligosaccharide glucosidase L homeolog): implicated via orthology, IEA based on MOGS (Hsa)

Identifier: DOID:0070254
Synonyms: CDG2B; CDG IIB; CDGIIB; congenital disorder of glycosylation type 2B; glucosidase I deficiency; MOGS-CONGENITAL DISORDER OF GLYCOSYLATION
Parent terms: is a congenital disorder of glycosylation type II; is a autosomal recessive disease
